presynaptic active zone membrane
Gallus gallus, Gene Ontology annotations

The membrane portion of the presynaptic active zone; it is the site where docking and fusion of synaptic vesicles occurs for the release of neurotransmitters.

Identifier: GO:0048787
Synonyms: active zone plasma membrane; active zone pre-synaptic plasma membrane; active zone presynaptic plasma membrane; pre-synaptic active zone membrane
Parent terms: is a synaptic membrane; part of presynaptic membrane; part of presynaptic active zone
Aspect: cellular component
Evidence codes: IBA biological aspect of ancestor; IEA electronic annotation

Genes annotated directly (1):
- KCTD8 (potassium channel tetramerization domain containing 8): is active in, IBA; IEA

Genes annotated directly: is active in, IEA (8):
CACNA2D3, HCN1, ITGA3, FZD3, CACNA2D1, CACNA1D, CPLX3, NECTIN1

Genes annotated directly: is active in, IBA (8):
NRXN1, STX11, NTM, NRXN3, STX19, OTOF, KCTD16, KCTD12B
